L-serine-phosphatidylcholine phosphatidyltransferase activity
Drosophila melanogaster, Gene Ontology annotations

Catalysis of the reaction: a 1,2-diacyl-sn-glycero-3-phosphocholine + L-serine = 1,2-diacyl-sn-glycero-3-phospho-L-serine + choline.

Identifier: GO:0106258
Parent terms: is a phosphotransferase activity, for other substituted phosphate groups
Aspect: molecular function
Evidence codes: ISS sequence or structural similarity; NAS non-traceable author statement

Genes annotated directly (1):
- Pss (Phosphatidylserine synthase): enables, NAS PMID:39680501; ISS
